Organism: Homo sapiens
Source: Enrichr library DisGeNET
Set type: genes associated with a disease
Resource: https://www.disgenet.org

Genes (27):
IKZF1, NPM1, FIP1L1, KMT2A, CBFB, RUNX1, MPO, CD99, KIT, CD33, PDGFRA, HTC2, ADGRA3, NCAM1, SELP, MYH11, JAK2, KRAS, ABL1, OGG1, ANPEP, DERL1, CD34, CHL1, MLLT10,
BCR, FLT3

Set: Granulocytic Sarcoma
